Organism: Bos taurus
Source: Gene Ontology annotations
Aspect: biological process
Evidence codes: IEA electronic annotation

Genes annotated directly: involved in, IEA (10):
TH, FAH, TAT, PAH, TPH1, HPD, GSTZ1, HPDL, TPH2, IL4I1

Further genes annotated to more specific terms (16):
UROC1, IDO1, IDO2, KYNU, QPRT, NADSYN1, HAL, HAAO, KMO, AMDHD1, PCBD1, AFMID, ACMSD, TDO2, HGD, HDC

GO term: aromatic amino acid metabolic process
The chemical reactions and pathways involving aromatic amino acid family, amino acids with aromatic ring (phenylalanine, tyrosine, tryptophan).
Identifier: GO:0009072
Synonyms: aromatic amino acid family metabolic process; aromatic amino acid family metabolism
Parent terms: is a amino acid metabolic process; is a carboxylic acid metabolic process
Child terms with annotated genes: aromatic amino acid biosynthetic process (2); aromatic amino acid catabolic process (18); 'de novo' NAD+ biosynthetic process from L-tryptophan (7)
